# URBR

Organism: Caenorhabditis elegans
Source: WormBase anatomy annotations

Neuron, presynaptic in ring, ending in head

Genes expressed here (21):
- ace-3 (Carboxylic ester hydrolase): WBPaper00049020
- ace-4 (Carboxylic ester hydrolase): WBPaper00049020
- acr-2 (Acetylcholine receptor subunit beta-type acr-2): WBPaper00060815
- bas-1 (Aromatic-L-amino-acid decarboxylase): uncertain, WBPaper00060815
- cho-1 (High-affinity choline transporter 1): WBPaper00049020
- coel-1 (Tubulin-specific chaperone cofactor E-like protein): WBPaper00044287
- exc-7 (RRM domain-containing protein): WBPaper00058767
- flp-3 (TPLGTMRF-amide): WBPaper00003889
- glr-4 (GLutamate Receptor family (AMPA)): WBPaper00060815
- glr-5 (GLutamate Receptor family (AMPA)): WBPaper00004567
- glr-8 (Ionotropic glutamate receptor L-glutamate and glycine-binding domain-containing protein): WBPaper00004567; WBPaper00060815
- lgc-38 (Gamma-aminobutyric acid receptor subunit beta): WBPaper00050266
- nlg-1 (Carboxylesterase type B domain-containing protein;Neuroligin-1): WBPaper00038444
- pdf-1 (Pigment dispersing factor homolog pdf-1): WBPaper00060815
- sox-2 (HMG box domain-containing protein;Transcription factor sox-2): WBPaper00047042; WBPaper00048517
- sre-22 (Serpentine Receptor, class E (Epsilon)): WBPaper00053510
- sre-4 (Serpentine Receptor, class E (Epsilon)): WBPaper00053510
- sri-1 (Serpentine Receptor, class H): WBPaper00053510; WBPaper00060815
- srv-27 (G-protein coupled receptors family 1 profile domain-containing protein): WBPaper00053510
- unc-17 (Vesicular acetylcholine transporter unc-17): WBPaper00049020; WBPaper00060815
- unc-86 (Transcription factor unc-86): WBPaper00001357; WBPaper00060123; WBPaper00060815

Genes expressed here: WBPaper00034741 (6):
- inx-9 (Innexin)
- inx-3 (Innexin-3)
- inx-7 (Innexin;Innexin-7)
- unc-9 (Innexin;Innexin unc-9)
- inx-12 (Innexin-12)
- inx-6 (Innexin-6)

Genes expressed here: WBPaper00060123 (15):
- ceh-100 (Homeobox domain-containing protein)
- ceh-21 (Homeobox protein ceh-21)
- ceh-30 (Homeobox protein ceh-30)
- ceh-31 (Homeobox protein ceh-31)
- ceh-38 (Homeobox protein ceh-38;One cut domain family member)
- ceh-39 (Homeobox protein ceh-39)
- ceh-41 (Homeobox domain-containing protein)
- ceh-43 (Homeobox domain-containing protein;Homeobox protein ceh-43)
- ceh-44 (Homeobox protein cut-like ceh-44)
- ceh-48 (One cut domain family member)
- ceh-58 (Homeobox domain-containing protein)
- ceh-74 (Homeobox domain-containing protein)
- ceh-82 (Homeobox domain-containing protein)
- ceh-88 (Homeobox domain-containing protein)
- ceh-89 (Homeodomain-only protein)

Identifier: WBbt:0004930
Parent terms: is a head neuron; is a URB; part of anterior ganglion (post)
